abnormal level of surface class II molecules
Mus musculus, Mouse Genome Informatics, Mammalian Phenotype annotations of single-gene genotypes

deviation from the normal concentration of major histocompatibility complex class II molecules expressed at the cell surface

Identifier: MP:0005042
Parent terms: is a abnormal antigen presentation via MHC class II
Child terms with annotated genes: abnormal MHC II cell surface expression on macrophages (7)

Genes whose perturbation gives this phenotype (16):
- Il10 (interleukin 10): Il10<tm1Cgn>/Il10<tm1Cgn> PMID:8402911
- Rfx5 (regulatory factor X, 5 (influences HLA class II expression)): Rfx5<tm1.1Ifo>/Rfx5<tm1.1Ifo> PMID:9491996
- Tirap (toll-interleukin 1 receptor (TIR) domain-containing adaptor protein): Tirap<tm1Aki>/Tirap<tm1Aki> PMID:12447441
- Cd74 (CD74 antigen (invariant polypeptide of major histocompatibility complex, class II antigen-associated)): Cd74<tm1Doi>/Cd74<tm1Doi> PMID:9551884; Cd74<tm1Liz>/Cd74<tm1Liz> PMID:8098731; Cd74<tm1Liz>/Cd74<tm1Liz> PMID:7553002; 2 more
- H2-DMa (histocompatibility 2, class II, locus DMa): H2-DMa<tm1Luc>/H2-DMa<tm1Luc> PMID:9551884
- H2-Ab1 (histocompatibility 2, class II antigen A, beta 1): H2-Ab1<bm12>/H2-Ab1<bm12> PMID:6948771; H2-Ab1<bm12>/H2-Ab1<bm12> PMID:2358682; H2-Ab1<b-tm1Gru>/H2-Ab1<b-tm1Gru> PMID:9491996
- Stat2 (signal transducer and activator of transcription 2): Stat2<p117>/Stat2<p117> PMID:19272190
- Il2 (interleukin 2): Il2<tm1Hor>/Il2<tm1Hor> PMID:8402910
- Stat6 (signal transducer and activator of transcription 6): Stat6<tm1Jni>/Stat6<tm1Jni> PMID:8602264
- Tlr4 (toll-like receptor 4): Tlr4<tm1Aki>/Tlr4<tm1Aki> PMID:10549626
- Nup98 (nucleoporin 98): Nup98<tm1Bmaf>/Nup98<+> PMID:16546098
- Lyn (Lyn proto-oncogene, Src family tyrosine kinase): Lyn<tm1Ard>/Lyn<tm1Ard> PMID:20512127
- Marchf1 (membrane associated ring-CH-type finger 1): Marchf1<tm1.1Sish>/Marchf1<tm1.1Sish> PMID:17255932
- Rag1 (recombination activating 1): Rag1<tm1Mom>/Rag1<tm1Mom> PMID:14557749
- Ciita (class II transactivator): Ciita<tm1Ccum>/Ciita<tm1Ccum> PMID:15661876; Ciita<tm1Ccum>/Ciita<tm1Ccum> PMID:10201997; Ciita<tm1.1Dim>/Ciita<tm1.1Dim> PMID:9885917; 1 more
- Prkdc (protein kinase, DNA activated, catalytic polypeptide): Prkdc<scid>/Prkdc<scid> PMID:8806787

Further genes annotated to more specific terms (4):
- Csf2 (colony stimulating factor 2 (granulocyte-macrophage))
- H2-Aa (histocompatibility 2, class II antigen A, alpha)
- Ifng (interferon gamma)
- Stat1 (signal transducer and activator of transcription 1)
